# synaptic cleft

Organism: Drosophila melanogaster
Source: Gene Ontology annotations
Aspect: cellular component
Evidence codes: IDA direct assay; IEA electronic annotation

The narrow gap that separates the presynaptic and postsynaptic membranes, into which neurotransmitter is released.

Genes annotated directly (7):
- Ace (Acetylcholine esterase): located in, IEA
- CG15908 (uncharacterized protein): located in, IEA
- Hasp (Hig-anchoring scaffold protein): located in, IDA PMID:26758847
- hig (hikaru genki): located in, IDA PMID:25319684
- mav (maverick): located in, IDA PMID:22959350
- Mon1 (Monensin sensitivity 1): located in, IDA PMID:26290519
- mtg (mind the gap): located in, IDA PMID:17901219

Identifier: GO:0043083
Parent terms: is a cellular anatomical structure; part of extracellular region
